# dre-miR-143

Organism: Danio rerio
Source: miRecords validated targets

Validated targets (1):
- add3a (adducin 3 (gamma) a): PMID 20460367
